Gene group: 7BS DNA/RNA methyltransferases
Species: Homo sapiens
Database: HGNC gene groups
Identifier: HGNC group 2059
Parent terms: subgroup of Seven-beta-strand methyltransferase motif containing
Child terms with annotated genes: 7BS C5-cytosine DNA/RNA methyltransferases (12); 7BS N6-adenosine DNA/RNA methyltransferases (10); 7BS 2'O-ribose DNA/RNA methyltransferases (10); 7BS N3-cytosine RNA methyltransferases (4); 7BS N1-adenosine RNA methyltransferases (3); 7BS N2-guanosine RNA methyltransferases (3); 7BS N7-guanosine RNA methyltransferases (3); 7BS C5-uridine RNA methyltransferases (2)

Members (10):
- ALKBH8 (alkB homolog 8, tRNA methyltransferase)
- BCDIN3D (BCDIN3 domain containing RNA methyltransferase)
- LCMT2 (leucine carboxyl methyltransferase 2)
- MEPCE (methylphosphate capping enzyme)
- METTL15 (methyltransferase 15, mitochondrial 12S rRNA N4-cytidine)
- TGS1 (trimethylguanosine synthase 1)
- TRMT1 (tRNA methyltransferase 1)
- TRMT1L (tRNA methyltransferase 1L)
- TRMT5 (tRNA methyltransferase 5)
- TRMT9B (tRNA methyltransferase 9B (putative))

Further genes annotated to more specific terms (47):
TRMT13, METTL2A, NSUN5, TRMT11, CMTR1, TRMT61A, NSUN2, NSUN6, METTL14, METTL5, RNMT, METTL3, DNMT3A, FBLL1, THUMPD3, PCIF1, DNMT3B, METTL4, METTL2B, NSUN3, RRP8, TRMT2A, TRMT2B, DIMT1, METTL16,
ZCCHC4, NSUN7, DNMT3L, METTL1, METTL6, TRMT61B, FTSJ3, DNMT1, HENMT1, NOP2, CMTR2, TFB2M, THUMPD2, FTSJ1, METTL8, TRDMT1, MRM2, NSUN4, TRMT44, TFB1M, BUD23, FBL
